# translational initiation

Organism: Rattus norvegicus
Source: Gene Ontology annotations
Aspect: biological process
Evidence codes: IBA biological aspect of ancestor; IDA direct assay; IEA electronic annotation; ISO sequence orthology; ISS sequence or structural similarity; NAS non-traceable author statement; TAS traceable author statement

The process preceding formation of the peptide bond between the first two amino acids of a protein. This includes the formation of a complex of the ribosome, mRNA or circRNA, and an initiation complex that contains the first aminoacyl-tRNA.

Genes annotated directly (27):
- Eif2b5 (eukaryotic translation initiation factor 2B subunit epsilon): involved in, ISS; IEA; ISO
- Eif2b3 (eukaryotic translation initiation factor 2B subunit gamma): involved in, ISS; ISO
- Eif1a (eukaryotic translation initiation factor 1A): involved in, IEA; IBA
- Rps24 (ribosomal protein S24): involved in, NAS PMID:2335205
- Eif4g1 (eukaryotic translation initiation factor 4 gamma 1): involved in, ISO
- Eif4e1b (eukaryotic translation initiation factor 4E family member 1B): involved in, IEA; IBA
- Eif3d (eukaryotic translation initiation factor 3, subunit D): involved in, ISS; IBA; IEA; ISO
- Eif3f (eukaryotic translation initiation factor 3, subunit F): involved in, IEA; IBA; ISO
- Eif2s3 (eukaryotic translation initiation factor 2 subunit gamma): involved in, ISO
- Eif2b1 (eukaryotic translation initiation factor 2B subunit alpha): involved in, IDA PMID:3818593; ISS; IBA; IEA; 1 more
- Ddx3x (DEAD-box helicase 3, X-linked): involved in, ISO
- Eif3e (eukaryotic translation initiation factor 3 subunit E): involved in, ISS; IBA; ISO
- Eif3el1 (eukaryotic translation initiation factor 3, subunit E like 1): involved in, IBA
- Mtif2 (mitochondrial translational initiation factor 2): involved in, TAS PMID:12932832; IEA
- Eif3h (eukaryotic translation initiation factor 3, subunit H): involved in, ISS; IBA; IEA; ISO
- Eif3k (eukaryotic translation initiation factor 3, subunit K): involved in, IBA; IEA; ISO
- Eif3i (eukaryotic translation initiation factor 3, subunit I): involved in, ISS; IEA; ISO
- Eif4e (eukaryotic translation initiation factor 4E): involved in, IEA; ISS; IBA; ISO
- Eif3l (eukaryotic translation initiation factor 3, subunit L): involved in, IBA; ISO
- Eif3c (eukaryotic translation initiation factor 3, subunit C): involved in, IEA; ISS; IBA; ISO
- Eif3g (eukaryotic translation initiation factor 3, subunit G): involved in, ISS; IBA; IEA; ISO
- Eif5b (eukaryotic translation initiation factor 5B): involved in, IBA; IEA
- Eif2b2 (eukaryotic translation initiation factor 2B subunit beta): involved in, ISS; IBA; ISO
- Eif3b (eukaryotic translation initiation factor 3, subunit B): involved in, IEA; ISS; IBA; ISO
- Eif2s1 (eukaryotic translation initiation factor 2 subunit alpha): involved in, IBA; IEA; ISO
- Eif2b4 (eukaryotic translation initiation factor 2B subunit delta): involved in, NAS PMID:9582312; ISS; ISO
- Abcf1 (ATP binding cassette subfamily F member 1): involved in, ISS; ISO

Genes annotated directly: involved in, IEA; ISO (7):
Dhx33, Eif1, Eif1ax, Eif2a, Eif2s2, Larp1, Lto1

Genes annotated directly: involved in, IEA (18):
- Mtif3 (mitochondrial translational initiation factor 3)
- Eif4e2 (eukaryotic translation initiation factor 4E family member 2)
- Eif6 (eukaryotic translation initiation factor 6)
- Eif5 (eukaryotic translation initiation factor 5)
- Eif1ad (eukaryotic translation initiation factor 1A domain containing)
- Eif2d (eukaryotic translation initiation factor 2D)
- Dcdc2b (doublecortin domain containing 2B)
- LOC120094208 (eukaryotic translation initiation factor 1-like)
- LOC134485539 (eukaryotic translation initiation factor 4 gamma 2-like)
- Mtfmt (mitochondrial methionyl-tRNA formyltransferase)
- Eif4g2l1 (eukaryotic translation initiation factor 4, gamma 2 like 1)
- Eif4e3 (eukaryotic translation initiation factor 4E family member 3)
- Dhx29 (DExH-box helicase 29)
- Eif4g3 (eukaryotic translation initiation factor 4 gamma, 3)
- LOC102551744 (eukaryotic translation initiation factor 1-like)
- Eif4g2 (eukaryotic translation initiation factor 4, gamma 2)
- Eif1b (eukaryotic translation initiation factor 1B)
- Denr (density regulated reinitiation and release factor)

Further genes annotated to more specific terms (12):
Slbp, Eif3a, Rbm4, Eif3j, Mcts1, Eif4ebp1, Eif3m, Rps2, Mif4gd, Eif4a1, Eif2s3y, Eif4a2

Identifier: GO:0006413
Synonyms: translation initiation
Parent terms: is a metabolic process; part of translation
Child terms with annotated genes: cytoplasmic translational initiation (36); mitochondrial translational initiation (1)
